Phenotype: increased brown adipose tissue amount
Species: Mus musculus
Database: Mouse Genome Informatics, Mammalian Phenotype annotations of single-gene genotypes
Description: increased amount of the thermogenic form of adipose tissue that is composed of brown adipocytes
Identifier: MP:0000005
Synonyms: increased BAT amount
Parent terms: is a abnormal brown adipose tissue amount

Genes whose perturbation gives this phenotype (39):
- a (nonagouti): A<y>/A PMID:18172198
- Acot11 (acyl-CoA thioesterase 11): Acot11<tm1Deco>/Acot11<tm1Deco> PMID:22427358
- Adipor1 (adiponectin receptor 1): Adipor1<tm1Dgen>/Adipor1<tm1Dgen> PMID:17327425
- Ankrd26 (ankyrin repeat domain 26): Ankrd26<Gt(XK525)Byg>/Ankrd26<Gt(XK525)Byg> PMID:18162531
- Bbs1 (Bardet-Biedl syndrome 1): Bbs1<tm1Vcs>/Bbs1<tm1Vcs> PMID:18032602
- Brs3 (bombesin-like receptor 3): Brs3<tm1Jfb>/Brs3<tm1Jfb> PMID:18039774
- Bscl2 (BSCL2 lipid droplet biogenesis associated, seipin): Bscl2<tm1Geno>/Bscl2<tm1Geno> PMID:23680914
- C3 (complement component 3): C3<tm1Hrc>/C3<tm1Hrc> PMID:10593909
- Cacna1s (calcium channel, voltage-dependent, L type, alpha 1S subunit): Cacna1s<mdg>/Cacna1s<mdg> PMID:14300096
- Camkk2 (calcium/calmodulin-dependent protein kinase kinase 2, beta): Camkk2<tm1.1Arm>/Camkk2<tm1.1Arm> PMID:18460329
- Cav1 (caveolin 1, caveolae protein): Cav1<tm1Mls>/Cav1<tm1Mls> PMID:11739396
- Cdkn1a (cyclin dependent kinase inhibitor 1A): Cdkn1a<tm1Tyj>/Cdkn1a<tm1Tyj> PMID:15469964
- Cdkn1b (cyclin dependent kinase inhibitor 1B): Cdkn1b<tm1Ako>/Cdkn1b<tm1Ako> PMID:15469964
- Cebpa (CCAAT/enhancer binding protein alpha): Cebpa<tm1.1(Cebpb)Ylee>/Cebpa<tm1.1(Cebpb)Ylee> PMID:10982846
- Fgf21 (fibroblast growth factor 21): Fgf21<tm1Emf>/Fgf21<tm1Emf> PMID:19819944
- Foxc2 (forkhead box C2): Foxc2<tm1Miu>/Foxc2<+> PMID:12719382
- Gh (growth hormone): Gh<Sma1>/Gh<Sma1> PMID:14726450
- Gnas (GNAS complex locus): Gnas<Oedsml>/Gnas<+> PMID:11001929; Gnas<tm4Lsw>/Gnas<+> PMID:15883378; Gnas<tm1Lsw>/Gnas<+> PMID:10712433
- Gpr68 (G protein-coupled receptor 68): Gpr68<tm1.1Yaxu>/Gpr68<tm1.1Yaxu> PMID:19479052
- Grm1 (glutamate receptor, metabotropic 1): Grm1<crv4>/Grm1<crv4> PMID:16964410
- Hdc (histidine decarboxylase): Hdc<tm1Nagy>/Hdc<tm1Nagy> PMID:12960041
- Hrh1 (histamine receptor H1): Hrh1<tm1Wtn>/Hrh1<tm1Wtn> PMID:15331534
- Kdm3a (lysine (K)-specific demethylase 3A): Kdm3a<tm1.1Yzha>/Kdm3a<tm1.1Yzha> PMID:19194461
- Kl (klotho): Kl<kl>/Kl<kl> PMID:11095966
- Lcn2 (lipocalin 2): Lcn2<tm1Aade>/Lcn2<tm1Aade> PMID:20332347
- Lep (leptin): Lep<m1Yst>/Lep<m1Yst> PMID:21151569
- Lepr (leptin receptor): Lepr<db-Pas>/Lepr<db-Pas> PMID:3882910; Lepr<m5Btlr>/Lepr<m5Btlr> PMID:19582570
- Lipe (lipase E, hormone sensitive type): Lipe<tm1Gam>/Lipe<tm1Gam> PMID:11316346
- Mrap2 (melanocortin 2 receptor accessory protein 2): Mrap2<tm1.1Maj>/Mrap2<tm1.1Maj> PMID:23869016
- Myog (myogenin): Myog<tm1Whk>/Myog<tm1Whk> PMID:8393145
- Nos3 (nitric oxide synthase 3, endothelial cell): Nos3<tm2.1Plh>/Nos3<tm2.1Plh> PMID:23291238
- Npy6r (neuropeptide Y receptor Y6): Npy6r<tm1Hhzg>/Npy6r<tm1Hhzg> PMID:24411939
- Opa3 (optic atrophy 3): Opa3<m1Votr>/Opa3<m1Votr> PMID:22869679
- Pnpla2 (patatin-like phospholipase domain containing 2): Pnpla2<tm1Rze>/Pnpla2<tm1Rze> PMID:16675698; Pnpla2<tm1Rze>/Pnpla2<tm1Rze> PMID:21857651
- Prlh (prolactin releasing hormone): Prlh<tm1Taon>/Prlh<tm1Taon> PMID:19033670
- Ryr1 (ryanodine receptor 1, skeletal muscle): Ryr1<tm1.1Dhm>/Ryr1<tm1.1Dhm> PMID:18003898
- Sim1 (single-minded family bHLH transcription factor 1): Sim1<tm1Fan>/Sim1<+> PMID:11448938
- Snord115 (small nucleolar RNA, C/D Box 115 cluster): Snord115<em1Jcav>/Snord115<+> PMID:33016258
- Ucp1 (uncoupling protein 1 (mitochondrial, proton carrier)): Ucp1<tm1Kz>/Ucp1<tm1Kz> PMID:9139827; Ucp1<tm1Kz>/Ucp1<tm1Kz> PMID:11279075; Ucp1<tm1Kz>/Ucp1<tm1Kz> PMID:12569166
